# GOCC_NEUROTRANSMITTER_RECEPTOR_COMPLEX

Organism: Homo sapiens
Source: MSigDB 2026.2.Hs, GO cellular component

neurotransmitter receptor complex

Members (46):
- ABHD12 (abhydrolase domain containing 12, lysophospholipase)
- ABHD6 (abhydrolase domain containing 6, acylglycerol lipase)
- CACNG2 (calcium voltage-gated channel auxiliary subunit gamma 2)
- CACNG3 (calcium voltage-gated channel auxiliary subunit gamma 3)
- CACNG4 (calcium voltage-gated channel auxiliary subunit gamma 4)
- CACNG5 (calcium voltage-gated channel auxiliary subunit gamma 5)
- CACNG7 (calcium voltage-gated channel auxiliary subunit gamma 7)
- CACNG8 (calcium voltage-gated channel auxiliary subunit gamma 8)
- CNIH2 (cornichon family AMPA receptor auxiliary protein 2)
- CNIH3 (cornichon family AMPA receptor auxiliary protein 3)
- CPT1C (carnitine palmitoyltransferase 1C)
- DLG4 (discs large MAGUK scaffold protein 4)
- EPS8 (EGFR pathway substrate 8, signaling adaptor)
- GRIA1 (glutamate ionotropic receptor AMPA type subunit 1)
- GRIA2 (glutamate ionotropic receptor AMPA type subunit 2)
- GRIA3 (glutamate ionotropic receptor AMPA type subunit 3)
- GRIA4 (glutamate ionotropic receptor AMPA type subunit 4)
- GRID1 (glutamate ionotropic receptor delta type subunit 1)
- GRID2 (glutamate ionotropic receptor delta type subunit 2)
- GRIK1 (glutamate ionotropic receptor kainate type subunit 1)
- GRIK2 (glutamate ionotropic receptor kainate type subunit 2)
- GRIK3 (glutamate ionotropic receptor kainate type subunit 3)
- GRIK4 (glutamate ionotropic receptor kainate type subunit 4)
- GRIK5 (glutamate ionotropic receptor kainate type subunit 5)
- GRIN1 (glutamate ionotropic receptor NMDA type subunit 1)
- GRIN2A (glutamate ionotropic receptor NMDA type subunit 2A)
- GRIN2B (glutamate ionotropic receptor NMDA type subunit 2B)
- GRIN2C (glutamate ionotropic receptor NMDA type subunit 2C)
- GRIN2D (glutamate ionotropic receptor NMDA type subunit 2D)
- GRIN3A (glutamate ionotropic receptor NMDA type subunit 3A)
- GRIN3B (glutamate ionotropic receptor NMDA type subunit 3B)
- HTR3A (5-hydroxytryptamine receptor 3A)
- HTR3B (5-hydroxytryptamine receptor 3B)
- HTR3C (5-hydroxytryptamine receptor 3C)
- HTR3D (5-hydroxytryptamine receptor 3D)
- HTR3E (5-hydroxytryptamine receptor 3E)
- NRN1 (neuritin 1)
- OLFM2 (olfactomedin 2)
- OLFM3 (olfactomedin 3)
- PTK2B (protein tyrosine kinase 2 beta)
- SACM1L (SAC1 like phosphatidylinositide phosphatase)
- SHISA6 (shisa family member 6)
- SHISA8 (shisa family member 8)
- SHISA9 (shisa family member 9)
- VWC2 (von Willebrand factor C domain containing 2)
- VWC2L (von Willebrand factor C domain containing 2 like)

Exact source: GO:0098878
